GO term: Mad-Max complex
Species: Gallus gallus
Database: Gene Ontology annotations
Description: A transcriptional repressor complex that consists of a heterodimer of the bHLH-ZIP proteins Mad and Max.
Identifier: GO:0070443
Parent terms: is a RNA polymerase II transcription repressor complex
Aspect: cellular component
Evidence codes: IEA electronic annotation

Genes annotated directly (3):
- MAX (MYC associated factor X): part of, IEA
- MXI1 (MAX interactor 1, dimerization protein): part of, IEA
- MNT (MAX network transcriptional repressor): part of, IEA
